Organism: Mus musculus
Source: Mouse Genome Informatics, Mammalian Phenotype annotations of single-gene genotypes

Genes whose perturbation gives this phenotype (7):
- Map3k14 (mitogen-activated protein kinase kinase kinase 14): Map3k14<aly>/Map3k14<aly> PMID:9620319
- Acox2 (acyl-Coenzyme A oxidase 2, branched chain): Acox2<em1Jynz>/Acox2<em1Jynz> PMID:35351852
- Dzip1l (DAZ interacting protein 1-like): Dzip1l<warpy>/Dzip1l<warpy> PMID:28530676
- Pkd2 (polycystin 2, transient receptor potential cation channel): Pkd2<tm1Som>/Pkd2<tm2Som> PMID:20093497
- Abcb4 (ATP-binding cassette, sub-family B member 4): Abcb4<tm1Bor>/Abcb4<tm1Bor> PMID:7977654
- Pkhd1 (polycystic kidney and hepatic disease 1): Pkhd1<tm1Som>/Pkhd1<tm1Som> PMID:18202188; Pkhd1<tm1Cjwa>/Pkhd1<tm1Cjwa> PMID:17519956; Pkhd1<em1Mrug>/Pkhd1<+> PMID:30600684
- Pex1 (peroxisomal biogenesis factor 1): Pex1<tm1.1Sjms>/Pex1<tm1.1Sjms> PMID:24503136; Pex1<tm1.1Hrw>/Pex1<tm1.1Hrw> PMID:31207289

Phenotype: bile duct proliferation
the appearance of an increased number of bile ducts in the liver; a sign of progressive liver disease
Identifier: MP:0003255
Synonyms: increased bile duct number
Parent terms: is a abnormal bile duct morphology
